Gene list: mRNA stabilization
Species: Homo sapiens
Database: Harmonizome dataset GO Biological Process Annotations 2023
Description: Prevention of degradation of mRNA molecules. In the absence of compensating changes in other processes, the slowing of mRNA degradation can result in an overall increase in the population of active mRNA molecules. (Gene Ontology, GO_0048255)
Link: http://amigo.geneontology.org/amigo/term/GO_0048255
Set type: biological process
Association: gene-biological process associations from curated gene annotations
Measurement: association by literature curation

Genes (54):
ANGEL2, AXIN2, BOLL, CIRBP, CSDE1, DAZ1, DAZ2, DAZ3, DAZ4, DAZL, DHX9, DND1, E2F1, EIF4ENIF1, ELAVL1, ELAVL4, FUS, GDNF, HNRNPA0, HNRNPC, HNRNPD, HNRNPU, IGF2BP1, IGF2BP2, IGF2BP3,
IREB2, LARP1, MAPK14, MAPKAPK2, MEIOC, MYD88, NOCT, NRDE2, PABPC1, PAIP1, RBM24, RBM38, RBM47, SEPTIN14P20, SLC11A1, SYNCRIP, TAF15, TARDBP, TENT5A, TENT5B, TENT5C, TENT5D, THRAP3, TIRAP, VIP,
YBX1, YBX3, ZAR1, ZFP36
